# muscle cell of abdominal 6 ventral acute muscle 3

Organism: Drosophila melanogaster
Source: FlyBase phenotype annotations (phenotypic class, or the anatomical structure affected)

Any muscle cell (FBbt:00005074) that is part of some abdominal 6 ventral acute muscle 3 (FBbt:00058678).

Genes whose perturbation gives this phenotype (4):
- ap (apterous): ap<P44> PMID:1524829
- Dr (Drop): Dr<Δ68> PMID:9486795
- LanA (Laminin A): LanA<9-32> (embryonic stage) PMID:7781902
- numb (numb): numb<1> PMID:9428422

Identifier: FBbt:00000871
Synonyms: A6 VA3 cell
Parent terms: is a muscle cell of ventral acute muscle 3; is a abdominal 6 ventral acute muscle cell; part of abdominal 6 ventral acute muscle 3
